Organism: Mus musculus
Source: miEAA, GO Annotations indirect mature

microRNAs (13):
- mmu-miR-9-5p
- mmu-miR-195a-5p
- mmu-miR-138-5p
- mmu-miR-7b-5p
- mmu-miR-22-3p
- mmu-miR-34a-5p
- mmu-miR-146b-5p
- mmu-miR-199a-5p
- mmu-miR-200a-3p
- mmu-miR-217-5p
- mmu-miR-204-5p
- mmu-miR-125b-5p
- mmu-miR-29b-3p

microRNA set: regulation of transcription by glucose (GO:0046015)
